Transcription factor: ZNF202 (zinc finger protein 202)
Species: Homo sapiens
Database: TFLink, small-scale evidence

Targets (3):
- ABCA1 (ATP binding cassette subfamily A member 1): electrophoretic mobility shift assay, inferred by curator [HTRI, TRRUST]; PMID 15922656, 15262183, 29087512, 22900683
- AMACR (alpha-methylacyl-CoA racemase): inferred by curator [TRRUST]; PMID 19148275, 29087512
- POMGNT1 (protein O-linked mannose N-acetylglucosaminyltransferase 1 (beta 1,2-)): inferred by curator [TRRUST]; PMID 29087512, 22419172
